Organism: Mus musculus
Source: TransmiR v3, ChIP-seq

Level 1: binding at a predicted promoter (29):
mmu-mir-101c, mmu-mir-103-1, mmu-mir-1191b, mmu-mir-12180, mmu-mir-12202, mmu-mir-12206, mmu-mir-17, mmu-mir-18a, mmu-mir-19a, mmu-mir-19b-1, mmu-mir-208a, mmu-mir-20a, mmu-mir-3083b, mmu-mir-3099, mmu-mir-328, mmu-mir-339, mmu-mir-5126, mmu-mir-5621, mmu-mir-6236, mmu-mir-6352, mmu-mir-688, mmu-mir-6911, mmu-mir-6921, mmu-mir-6922, mmu-mir-6948,
mmu-mir-6951, mmu-mir-7065, mmu-mir-8107, mmu-mir-92a-1

Level 2: binding at a promoter supported by high-throughput data (32):
mmu-mir-1951, mmu-mir-2139, mmu-mir-29b-2, mmu-mir-29c, mmu-mir-301a, mmu-mir-3064, mmu-mir-3084-1, mmu-mir-3087, mmu-mir-3091, mmu-mir-30d, mmu-mir-3104, mmu-mir-5121, mmu-mir-5125, mmu-mir-5619, mmu-mir-6407, mmu-mir-6418, mmu-mir-678, mmu-mir-6897, mmu-mir-6900, mmu-mir-6910, mmu-mir-6916, mmu-mir-6931, mmu-mir-6967-1, mmu-mir-6967-2, mmu-mir-6968,
mmu-mir-7024, mmu-mir-7053, mmu-mir-7054, mmu-mir-709, mmu-mir-719, mmu-mir-7238, mmu-mir-877

Transcription factor: Nkx2-5 (NK2 homeobox 5)
